microRNA set: positive regulation of myofibroblast differentiation (GO:1904762)
Species: Homo sapiens
Database: miEAA, GO Annotations mature

microRNAs (1):
hsa-miR-21-5p
